positive regulation of growth (GO:0045927)
Caenorhabditis elegans, WormEnrichr library Coexpression Predicted GO Biological Process 2018

Set type: genes predicted for the term from their co-expression with genes already linked to it

Genes (169):
aat-5, abts-3, ace-2, acy-3, adt-2, aex-3, apa-2, atgp-1, B0198.3, bar-1, blmp-1, bug-1, C14B9.2, C24A8.6, camt-1, cccp-1, ceh-18, cfi-1, cgt-1, cpna-1, cpna-5, cpz-2, cst-2, ctsa-2, daf-12,
daf-5, deb-1, dep-1, dgk-1, dlk-1, dop-5, dre-1, dyc-1, dyn-1, eef-1A.2, egl-10, egl-15, egl-19, egl-2, egl-44, egl-8, eps-8, exc-5, exc-7, F21D12.3, F54D1.6, fbl-1, frm-3, fut-8, gap-1,
gbb-1, gbb-2, gon-1, gpa-7, gpcp-1, haf-4, haf-9, hda-4, hif-1, hlb-1, hlh-30, ida-1, inx-16, jac-1, jnk-1, jph-1, kcc-2, kin-1, kin-2, klc-2, let-756, let-805, lfe-2, lgc-39, lgc-50,
lin-14, lin-17, lin-18, lin-2, lin-59, madd-2, madf-9, marc-5, mbl-1, mca-2, mec-1, mgl-2, mlk-1, mrp-1, mrp-2, myrf-1, myrf-2, ncr-1, nep-2, nhl-1, nhr-85, nkb-1, nkb-3, nlg-1, olrn-1,
pat-12, pat-2, pcp-1, pcp-3, pde-1, pde-4, pde-6, pdfr-1, pgp-10, plc-1, plx-2, pry-1, ptl-1, ptp-3, qui-1, R07E3.1, rbc-1, rbf-1, rig-6, rpm-1, saeg-1, sem-4, shn-1, slo-1, slo-2,
sma-9, smp-2, snf-3, soc-2, syd-1, syg-1, tax-6, tmc-1, tom-1, tpa-1, trak-1, trk-1, trp-2, tub-2, twk-39, twk-8, unc-10, unc-103, unc-13, unc-14, unc-18, unc-2, unc-31, unc-36, unc-43,
unc-44, unc-49, unc-53, unc-64, unc-68, unc-7, unc-70, unc-73, unc-79, unc-80, unc-82, unc-83, unc-9, vab-19, vha-20, vhp-1, ZC190.4, zfh-2, zoo-1
